Organism: Homo sapiens
Source: Harmonizome dataset Pathway Commons Protein-Protein Interactions
Set type: interacting protein
Association: protein-protein associations from low-throughput or high-throughput protein-protein interaction data
Measurement: association by data aggregation

Genes (13):
- GALNT6 (polypeptide N-acetylgalactosaminyltransferase 6)
- PPT1 (palmitoyl-protein thioesterase 1)
- SEC22B (SEC22 homolog B, vesicle trafficking protein)
- NRF1 (nuclear respiratory factor 1)
- VMA21 (vacuolar ATPase assembly factor VMA21)
- SEPTIN11 (septin 11)
- PRDX2 (peroxiredoxin 2)
- TMEM230 (transmembrane protein 230)
- UBC (ubiquitin C)
- OXCT1 (3-oxoacid CoA-transferase 1)
- S100A16 (S100 calcium binding protein A16)
- VPS29 (VPS29 retromer complex component)
- MRPL12 (mitochondrial ribosomal protein L12)

Gene set: TMEM9
transmembrane protein 9.  (NCBI Entrez Gene Database, 252839)
Link: http://www.ncbi.nlm.nih.gov/gene/252839
